hereditary sensory and autonomic neuropathy type 8
Homo sapiens, Alliance of Genome Resources disease annotations

A hereditary sensory and autonomic neuropathy characterized by congenital insensitivity to pain and decreased sweating and tear production that has material basis in homozygous mutation in the PRDM12 gene on chromosome 9q34.

Identifier: DOID:0070153
Synonyms: CONGENITAL INSENSITIVITY TO PAIN-HYPOHIDROSIS SYNDROME; hereditary sensory and autonomic neuropathy, type VIII; HSAN8; HSAN VIII; PRDM12-RELATED CONDITION
Parent terms: is a hereditary sensory and autonomic neuropathy; is a autosomal recessive disease; is a Congenital Pain Insensitivity
Evidence codes: IAGP association of genotype and phenotype

Associated genes (1):
- PRDM12 (PR/SET domain 12): implicated, IAGP
